PMC11077380__F3
Homo sapiens, Harmonizome dataset PFOCR Pathway Figure Associations 2024

Antitumor application of Se-AAs (Pathway Figure Optical Character Recognition, )

Study: PMC11077380
Link: https://pfocr.wikipathways.org/figures/PMC11077380__F3.html
Set type: pathway
Association: protein-pathway associations extracted from figures in published literature
Measurement: association by literature curation

Genes (7):
- BCL2 (BCL2 apoptosis regulator)
- MICA (MHC class I polypeptide-related sequence A)
- MICB (MHC class I polypeptide-related sequence B)
- NMS (neuromedin S)
- SMAD2 (SMAD family member 2)
- SSB (small RNA binding exonuclease protection factor La)
- ULBP2 (UL16 binding protein 2)
